Structure: adult abdominal segment
Species: Drosophila melanogaster
Database: Alliance of Genome Resources curated wild-type expression
Description: Any abdominal segment of the adult.
Identifier: FBbt:00003024
Parent terms: is a abdominal segment; is a adult segment; part of adult abdomen
Child terms with annotated genes: abdominal tergite (17); abdominal sternite (5); adult abdominal spiracle (2); adult oenocyte band (22); adult terminal segment (19); adult anterior abdominal segment (4); adult abdominal neuromere (13); adult abdominal segment posterior compartment (2)

Genes expressed here (9):
- ptc (patched): (adult stage, in situ reporter) PMID:9187141
- slp1 (sloppy paired 1): (adult stage, in situ reporter) PMID:9187141
- Ir20a (Ionotropic receptor 20a): (adult stage, in situ reporter) PMID:25123314
- hh (hedgehog): (adult stage, in situ reporter) PMID:9187141
- wg (wingless): (adult stage, in situ reporter) PMID:9187141
- bi (bifid): (adult stage, in situ reporter) PMID:12015301; (adult stage, in situ reporter) PMID:15063183
- caup (caupolican): (adult stage, in situ reporter) PMID:10952895
- fz2 (frizzled 2): (adult stage, in situ reporter) PMID:12015301
- ara (araucan): (adult stage, in situ reporter) PMID:10952895

Further genes annotated to more specific terms (56):
- Dh44-R1 (Diuretic hormone 44 receptor 1)
- cad (caudal)
- Dll (Distal-less)
- t (tan)
- vvl (ventral veins lacking)
- tim (timeless)
- TkR86C (Tachykinin-like receptor at 86C)
- 18w (18 wheeler)
- insc (inscuteable)
- CrzR (Corazonin receptor)
- FASN2 (Fatty acid synthase 2)
- Tdc2 (Tyrosine decarboxylase 2)
- Ugt36A1 (UDP-glycosyltransferase family 36 member A1)
- PGRP-LB (Peptidoglycan recognition protein LB)
- SREBP (Sterol regulatory element binding protein)
- Clk (Clock)
- dsx (doublesex)
- Fad2 (Fad2)
- Hnf4 (Hepatocyte nuclear factor 4)
- y (yellow)
- EcR (Ecdysone receptor)
- Gr8a (Gustatory receptor 8a)
- L (Lobe)
- sli (slit)
- en (engrailed)
- Fhos (Formin homology 2 domain containing)
- Act79B (Actin 79B)
- Gr28b (Gustatory receptor 28b)
- esg (escargot)
- Appl (beta amyloid protein precursor-like)
- Cyp49a1 (Cytochrome P450 49a1)
- Abd-B (Abdominal B)
- Cyt-b5 (Cytochrome b5)
- Octbeta1R (Octopamine beta1 receptor)
- vkg (viking)
- Desat1 (Desaturase 1)
- Lgr3 (Leucine-rich repeat-containing G protein-coupled receptor 3)
- ine (inebriated)
- Pdf (Pigment-dispersing factor)
- Parp1 (Poly-(ADP-ribose) polymerase 1)
- Gmap (Golgi microtubule-associated protein)
- e (ebony)
- pit (pitchoune)
- per (period)
- dimm (dimmed)
- TyrR (Tyramine receptor)
- mthl1 (methuselah-like 1)
- hry (hairy)
- smid (smallminded)
- FASN3 (Fatty acid synthase 3)
- Toll-6 (Toll-6)
- AstA (Allatostatin A)
- Crz (Corazonin)
- NaCP60E (Na channel protein 60E)
- elav (embryonic lethal abnormal vision)
- Gr68a (Gustatory receptor 68a)
